Organism: Homo sapiens
Source: Enrichr library Rare Diseases AutoRIF ARCHS4 Predictions
Set type: genes associated with a disease
Resource: https://amp.pharm.mssm.edu/geneshot/

Genes (200):
RAB1B, SBNO2, MGAT1, FTH1, RAPGEF1, UNC93B1, CD81, BSG, NFE2L1, GPX1, MYO9B, CTSL, UBTD1, ARHGEF2, LAMP1, P4HB, DPP7, KLF16, SBF1, PPP1R9B, SLC4A2, IFI30, ATP6V0C, RAB35, RXRA,
USF2, SDF4, GAA, ARHGEF11, GPR84, GAK, EPHX1, DNAJB2, TPCN1, PPP3R1, PLEKHM2, TOM1, IKBKG, ANAPC2, NACC2, PPIF, CTSD, MAPKAPK2, TRIP10, NOMO2, NUCB1, CAPG, PLXND1, TPP1, RNH1,
PRKACA, CTSZ, SRXN1, STK40, LRP10, RAB5C, PILRA, CERS2, NPL, ITPK1, IL13RA1, METRNL, NAGLU, SPSB1, PTPA, FLII, MOB3C, PC, EMILIN2, ABCD1, PRKCD, SCAF1, CAPZB, MSC, ARL8A,
ARHGEF10L, GNB2, CLCN7, TPD52L2, GAS2L1, KIAA0930, MGAT4B, CD14, OSGIN1, OAZ1, PLAUR, APLP2, CREG1, GRN, NAPA, CENPB, ACSL1, PPARD, TRIM25, TTYH3, PPP6R2, PFKFB3, CYP27A1, SPHK1, AP1B1,
ABR, ICAM1, TYMP, TMBIM1, LILRB2, WDR81, ATP6AP1, SEC61A1, AKT1S1, SQOR, RILP, MOGS, CAPNS1, GAS7, ISY1-RAB43, PLEKHO2, MAP3K11, ZNF865, PNPLA6, PSAP, WBP2, MGLL, SLC15A3, EHD1, UPF1,
SLC66A2, USP12, CCR5, PXDC1, ATXN7L3, C1QC, AGPAT3, GM2A, ENG, ACADVL, WDR1, SIGLEC1, ANXA11, ABHD12, ALDH4A1, SQSTM1, PPP1R12C, CEBPB, TLN1, LILRB4, CHMP4B, CD68, AP2M1, SLC38A10, TICAM1,
PIP5K1C, TOLLIP, EHBP1L1, GNAI2, PI4K2A, CLPTM1, CTSB, TMEM127, BCL3, TFE3, MAN2B1, NR1H3, FAM20C, GRINA, SIRPA, TNIP1, FCGRT, CTSA, TMEM63B, HS1BP3, CAMTA2, PACSIN2, DNAJC5, INF2, RAB20,
TSPAN4, HEXB, TNS3, ACP2, ARAP1, IGF2R, TAOK2, RAB7B, AMPD3, ZDHHC5, OGFR, FURIN, AGAP3, APH1A, TBC1D9B, OSCAR, MINK1, SH3BP5L, VAC14, NINJ1, PLD3, GLUD1, LASP1, GNS, MAFG

Gene set: Neuroaxonal dystrophy infantile
